Organism: Homo sapiens
Source: Rat Genome Database disease ontology annotations
Evidence codes: IAGP association of genotype and phenotype

Genes annotated directly (1):
- COX8A (cytochrome c oxidase subunit 8A): IAGP from OMIM; IAGP from ClinVar PMID:25741868

Disease: mitochondrial complex IV deficiency nuclear type 15
A COX deficiency, benign infantile mitochondrial myopathy that has material basis in homozygous mutation in the COX8A gene on chromosome 11q13.1.
Identifier: DOID:0070500
Synonyms: COX8A-RELATED CONDITION; MC4DN15; MCDN15
Parent terms: is a autosomal recessive disease; is a COX deficiency, benign infantile mitochondrial myopathy
